HT-144
Homo sapiens, Harmonizome dataset COSMIC Cell Line Gene CNV Profiles

Homo sapiens (human), morphology: fibroblast, tissue: metastatic site: subcutaneous tissue malignant melanoma, established from a 29-year-old caucasian men. (BRENDA Tissue and Enzyme Source Ontology, BTO_0001406)

Set type: cell line
Association: gene-cell line associations by copy number variation of gene across cell lines
Measurement: copy number variation by microarray

High copy number (284):
BHLHE23, FLJ16779, LINC00029, ARL6IP5, ZHX3, HAR1B, UBA3, ARFGAP1, TAFA4, TMF1, MIR3136, LMOD3, BIRC7, MIR4326, EOGT, EMILIN3, YTHDF1, CHRNA4, MIR3196, NKAIN4, LOC63930, COL20A1, LPIN3, PLCG1, HAR1A,
KRTAP9-7, MIR124-3, TCFL5, TCEA2, PRPF6, NPBWR2, FNDC11, HELZ2, MIR1914, UCKL1, SOX18, MIR941-1, ZBTB46, DNAJC5, ABHD16B, GMEB2, SLC2A4RG, SRMS, MIR647, RGS19, ZGPAT, MIR941-3, OPRL1, ZNF512B, SAMD10,
COL9A3, UCKL1-AS1, C20orf204, GID8, FRMD4B, DIDO1, EEF1A2, TOP1, TPD52L2, MAFB, SLC17A9, KCNQ2, PPDPF, PTK6, LIME1, DPH3P1, ARFRP1, OGFR-AS1, OGFR, STMN3, RTEL1-TNFRSF6B, LINC00659, RTEL1, NTSR1, CHD6,
TNFRSF6B, MRGBP, SPINT3, SPINT4, WFDC10A, MMP9, WFDC10B, UBE2C, WFDC11, DNTTIP1, WFDC13, PCIF1, EPPIN, ACOT8, NEURL2, WFDC3, WFDC8, WFDC9, SNX21, ZSWIM1, ZSWIM3, SLCO4A1, CTSA, ZNF335, TNNC2,
WFDC6, SPATA25, PLTP, EPPIN-WFDC6, MTG2, SYS1, PSMA7, TP53TG5, DBNDD2, SYS1-DBNDD2, MATN4, WFDC2, HRH3, RBPJL, LSM14B, SS18L1, PIGT, SDC4, MTRNR2L3, CDH22, MIR1-1, SLPI, NCOA5, RBM38, ZNF334,
PTPRT, CD40, MIR133A2, SLC35H1, MIR1-1HG, SLC12A5, RAE1, MIR4325, SPO11, ELMO2, MKRN7P, CRMA, CABLES2, OSBPL2, TP53RK, SCARNA15, LAMA5, SLC2A10, STK4, ADRM1, GATA5, MIR4758, BMP7, PCK1, WFDC12,
RBBP8NL, CTCFL, RPS21, SEMG1, SEMG2, STK4-DT, GCNT7, MIR5095, RTF2, PI3, WFDC5, FAM209B, FAM209A, KCNS1, MIR4532, OCSTAMP, ZBP1, SLC13A3, TFAP2C, TOMM34, SYCP2, FAM217B, MIR1257, RAB22A, AURKA,
EDN3, KCNB1, SRSF6, MIMS2, PMEPA1, L3MBTL1, CDH26, CIMIP1, MIR646HG, SGK2, MIR4533, PPP1R3D, PPP4R1L, OSER1, PRELID3B, STX16, NPEPL1, ADA, CCN5, KCNK15, GTSF1L, ZNF831, R3HDML, PTGIS, EYA2,
SLMO2-ATP5E, RIMS4, IFT52, MYBL2, LOC100506384, SNORD12B, PHACTR3, SNORD12, YWHAB, SNORD12C, GNAS, APCDD1L, STAU1, TUBB1, CSTF1, TAF4, VAPB, CTSZ, JPH2, CASS4, ATP5F1E, DDX27, ZNFX1, ZFAS1, OSER1-DT,
APCDD1L-DT, NELFCD, PABPC1L, TOX2, MIR296, SLC9A8, MIR298, SPATA2, LINC01620, B4GALT5, GNAS-AS1, PEDS1-UBE2V1, UBE2V1, GDAP1L1, RNF114, PEDS1, FITM2, MIR3646, TTPAL, HNF4A, SNAI1, MC3R, SERINC3, PKIG, CEBPB,
CDH4, MOCS3, MIR645, DPM1, KCNG1, BCAS4, PARD6B, MIR3194, RIPOR3, ADNP, PTPN1, ATP9A, SALL4, NFATC2, CBLN4, ZFP64, DOK5, CYP24A1, TSHZ2, MIR4756, BCAS1, SUMO1P1, PFDN4, ZNF217, RBFOX1,
ROBO1, TAFA1, ROBO2, FOXP1, SEPTIN14P20, PCMTD2, MYT1, MITF, SNORD112

Low copy number (5):
VCX DEFA10P GSTTP2 LOC391322 GSTT1
